Relations of Homo sapiens TLK1 in MSigDB transcription factor motif sets, through Pathway Commons

TLK1 has its expression controlled by AR; CREB1; CUX1; ELK1; FOXO4; FOXQ1; GABPA; GABPB2; GATA1; GFI1; HNF1A; HSF1; LEF1; MAFG; MAZ; MEF2A; NFE2L1; PAX4; PAX5; PBX1; POU2F1; TAL1; TBP; TCF3.